# vesicle targeting

Organism: Homo sapiens
Source: Harmonizome dataset GO Biological Process Annotations 2015
Set type: biological process

The process in which vesicles are directed to specific destination membranes. Targeting involves coordinated interactions among cytoskeletal elements (microtubules or actin filaments), motor proteins, molecules at the vesicle membrane and target membrane surfaces, and vesicle cargo. (Gene Ontology, GO_0006903)

Genes (14):
AHI1, AP1AR, AP1M2, IRAG2, MAP4K2, NLGN1, PSEN1, SCRIB, SEPTIN5, SNAP23, SNAP29, TMED10, WIPI1, YKT6

Link: http://amigo.geneontology.org/amigo/term/GO:0006903
